Organism: Homo sapiens
Source: DSigDB
Evidence: PubChem bioassay activity

Targets (1):
- ATAD5 (ATPase family AAA domain containing 5): Potency 6.2841 uM

Compound: D-65476
